Organism: Schizosaccharomyces pombe
Source: PomBase single-locus phenotype annotations

Genes whose perturbation gives this phenotype (2):
- cbf11 (DNA-binding transcription factor, CBF1/Su(H)/LAG-1 family Cbf11): cbf11delta (deletion, microscopy) PMID:39652606
- mga2 (IPT/TIG ankyrin repeat-containing transcription regulator): mga2delta (deletion, microscopy) PMID:39652606

Phenotype: variable cellular lipid droplet content
A cell population phenotype in which cells in a population contain variable numbers of lipid droplets. Some cells may contain more or less lipid droplets than normal, while others may lack any detectable lipid droplets.
Identifier: FYPO:0008362
Parent terms: is a cell population phenotype
